embryonic nail plate morphogenesis
Macaca mulatta, Gene Ontology annotations

The process, occurring in the embryo, by which the anatomical structures of a nail plate are generated and organized. The nail plate is the hard and translucent portion of the nail, composed of keratin, and serves to protect the tips of digits.

Identifier: GO:0035880
Parent terms: is a embryonic morphogenesis; part of nail development; part of embryonic digit morphogenesis
Aspect: biological process
Evidence codes: IEA electronic annotation

Genes annotated directly (2):
- MSX1 (msh homeobox 1): involved in, IEA
- PRICKLE1 (prickle planar cell polarity protein 1): involved in, IEA
